Organism: Caenorhabditis elegans
Source: Gene Ontology annotations
Aspect: biological process
Evidence codes: IMP mutant phenotype

Genes annotated directly (1):
- snb-1 (Synaptobrevin-1): involved in, IMP PMID:9412487

GO term: regulation of hindgut contraction
Any process that modulates the frequency, rate or extent of muscle contraction of the hindgut, the posterior part of the alimentary canal, including the rectum, and the large intestine.
Identifier: GO:0043134
Parent terms: is a regulation of smooth muscle contraction; is a regulation of digestive system process
Regulates: regulates hindgut contraction
